NADPH-hemoprotein reductase activity
Rattus norvegicus, Gene Ontology annotations

Catalysis of the reaction: NADPH + H+ + n oxidized hemoprotein = NADP+ + n reduced hemoprotein.

Identifier: GO:0003958
Synonyms: NADPH-ferrihemoprotein reductase activity; NADPH:cytochrome c reductase activity; NADPH:cytochrome P450 reductase activity
Parent terms: is a oxidoreductase activity, acting on NAD(P)H, heme protein as acceptor
Aspect: molecular function
Evidence codes: IBA biological aspect of ancestor; IDA direct assay; IEA electronic annotation; IMP mutant phenotype; ISO sequence orthology

Genes annotated directly (5):
- Ndor1 (NADPH dependent diflavin oxidoreductase 1): enables, IEA; ISO
- Cyp2j4 (cytochrome P450, family 2, subfamily j, polypeptide 4): enables, IDA PMID:9143331
- Por (cytochrome p450 oxidoreductase): enables, IMP PMID:16928691; IDA PMID:19171935; IDA PMID:9774150; IEA; 2 more
- Cyb5r4 (cytochrome b5 reductase 4): enables, IDA PMID:11913972
- Mtrr (5-methyltetrahydrofolate-homocysteine methyltransferase reductase): enables, ISO
